# endocardium morphogenesis

Organism: Canis lupus familiaris
Source: Gene Ontology annotations
Aspect: biological process
Evidence codes: IEA electronic annotation

The process in which the anatomical structure of the endocardium is generated and organized. The endocardium is an anatomical structure comprised of an endothelium and an extracellular matrix that forms the innermost layer of tissue of the heart, and lines the heart chambers.

Genes annotated directly (1):
- NOTCH1 (notch receptor 1): involved in, IEA

Further genes annotated to more specific terms (1):
PROX1

Identifier: GO:0003160
Parent terms: is a anatomical structure morphogenesis; part of endocardium development
Child terms with annotated genes: endocardium formation (1)
